GTP Binding (GO:0005525)
Homo sapiens, Enrichr library GO Molecular Function 2026

Set type: genes annotated to a Gene Ontology molecular function
Resource: http://www.geneontology.org/

Genes (200):
ADSS1, ADSS2, AGAP2, ANXA6, ARF1, ARF3, ARF4, ARF5, ARF6, ARFIP2, ARFRP1, ARHGEF5, ARL1, ARL11, ARL14, ARL17A, ARL2, ARL3, ARL4A, ARL4C, ARL4D, ARL5A, ARL5B, ARL5C, ARL6,
ARL8A, ARL8B, ATL1, ATL2, ATL3, CDC42, CPLANE2, CRACR2A, DIRAS1, DIRAS2, DNM2, DRG1, DRG2, DYNC1LI1, EEF1A1, EIF2B2, EIF5B, GBP1, GBP2, GBP3, GBP4, GBP5, GBP6, GBP7, GCH1,
GEM, GIMAP7, GLUD1, GLUD2, GNA11, GNA14, GNA15, GNAI1, GNAQ, GNAT1, GNAT2, GNL1, GNL2, GNL3, GTPBP1, GTPBP10, GTPBP2, GTPBP4, GTPBP6, HBS1L, HRAS, IFT27, INSR, IRGQ, LANCL2,
LOC107984156, LRRK2, LSG1, MFHAS1, MMAA, MTG2, MX1, MX2, NOA1, PCK1, PIP4K2B, RAB10, RAB11A, RAB11B, RAB13, RAB14, RAB1B, RAB21, RAB22A, RAB25, RAB26, RAB27A, RAB27B, RAB28, RAB29,
RAB2A, RAB2B, RAB30, RAB31, RAB32, RAB33A, RAB33B, RAB34, RAB35, RAB36, RAB37, RAB38, RAB39A, RAB39B, RAB44, RAB4A, RAB4B, RAB5A, RAB6A, RAB7A, RAB8A, RAB9A, RABL3, RABL6, RAC1,
RAC2, RAC3, RALA, RALB, RAN, RANBP17, RAP1B, RAP2A, RAP2B, RAP2C, RASEF, REM1, REM2, RHEB, RHEBL1, RHOA, RHOB, RHOBTB1, RHOBTB2, RHOC, RHOF, RHOG, RHOH, RHOJ, RHOQ,
RHOT1, RHOT2, RHOU, RHOV, RIGI, RIT1, RIT2, RND1, RND2, RND3, RNF112, RRAD, RRAGA, RRAGB, RRAGC, RRAGD, SCG5, SEPHS1, SEPTIN12, SEPTIN4, SEPTIN6, SEPTIN7, SRP54, TGM2, THG1L,
TRIM23, TUBA1A, TUBA1B, TUBA1C, TUBA3C, TUBA3D, TUBA3E, TUBA4A, TUBA8, TUBAL3, TUBB, TUBB1, TUBB2A, TUBB2B, TUBB3, TUBB4A, TUBB4B, TUBB6, TUBB8, TUBB8B, TUBD1, TUBE1, TUBG1, TUBG2, TUFM
